# dicarboxylic acid catabolic process

Organism: Rattus norvegicus
Source: Gene Ontology annotations
Aspect: biological process
Evidence codes: IEA electronic annotation; ISO sequence orthology

The chemical reactions and pathways resulting in the breakdown of dicarboxylic acids, any organic acid containing two carboxyl (-COOH) groups.

Genes annotated directly (3):
- Acot4 (acyl-CoA thioesterase 4): involved in, IEA; ISO
- Acot8 (acyl-CoA thioesterase 8): involved in, ISO
- Got2 (glutamic-oxaloacetic transaminase 2): involved in, IEA

Further genes annotated to more specific terms (20):
- Aldh1l2 (aldehyde dehydrogenase 1 family, member L2)
- Pycr2 (pyrroline-5-carboxylate reductase 2)
- Ddo (D-aspartate oxidase)
- Rimkla (ribosomal modification protein rimK-like family member A)
- Aldh18a1 (aldehyde dehydrogenase 18 family, member A1)
- Oat (ornithine aminotransferase)
- ENSRNOG00000064101
- Mthfs (methenyltetrahydrofolate synthetase)
- Glud1 (glutamate dehydrogenase 1)
- Got1 (glutamic-oxaloacetic transaminase 1)
- Qprt (quinolinate phosphoribosyltransferase)
- Aldh1l1 (aldehyde dehydrogenase 1 family, member L1)
- Rimklbl1 (ribosomal modification protein rimK-like family member B like 1)
- Glul (glutamate-ammonia ligase)
- Acsf3 (acyl-CoA synthetase family member 3)
- Rimklb (ribosomal modification protein rimK-like family member B)
- Ass1 (argininosuccinate synthase 1)
- Adss2 (adenylosuccinate synthase 2)
- Pycr1 (pyrroline-5-carboxylate reductase 1)
- Aasdhppt (aminoadipate-semialdehyde dehydrogenase-phosphopantetheinyl transferase)

Identifier: GO:0043649
Synonyms: dicarboxylate catabolic process; dicarboxylate catabolism; dicarboxylic acid breakdown; dicarboxylic acid catabolism; dicarboxylic acid degradation
Parent terms: is a dicarboxylic acid metabolic process; is a carboxylic acid catabolic process
Child terms with annotated genes: L-aspartate catabolic process (6); L-glutamate catabolic process (11); 10-formyltetrahydrofolate catabolic process (3); quinolinate catabolic process (1); folic acid catabolic process (1); malonate catabolic process (1)
